Organism: Schizosaccharomyces pombe
Source: Gene Ontology annotations
Aspect: molecular function
Evidence codes: IBA biological aspect of ancestor; IEA electronic annotation

Genes annotated directly (3):
- fib1 (fibrillarin): enables, IBA
- spb1: enables, IEA
- SPOM_SPBC4.02C: enables, IBA

Further genes annotated to more specific terms (15):
- bmt2
- bmt5
- bud23
- cdh1
- mra1
- mrm1
- mrm2
- mrm202
- mtf1 (RNA polymerase-specificity factor Mtf1)
- mtl16
- nop2
- rcm1
- rrp8
- trm401 (tRNA (cytosine-5-)-methyltransferase)
- trm402 (tRNA (cytosine-5-)-methyltransferase)

GO term: rRNA methyltransferase activity
Catalysis of the transfer of a methyl group from S-adenosyl-L-methionine to a nucleoside residue in an rRNA molecule. The methyl group can be transfered to the nucleobase or to the ribose group of the nucleoside.
Identifier: GO:0008649
Parent terms: is a RNA methyltransferase activity; is a S-adenosylmethionine-dependent methyltransferase activity; is a catalytic activity, acting on a rRNA
Child terms with annotated genes: rRNA (adenine) methyltransferase activity (5); rRNA (cytosine) methyltransferase activity (4); rRNA (guanine) methyltransferase activity (3); rRNA (uridine) methyltransferase activity (4); rRNA (pseudouridine) methyltransferase activity (1)
